increased level of AP sites in DNA
Schizosaccharomyces pombe, PomBase single-locus phenotype annotations

A phenotype in which the number of apurinic and ayprimidinic (collectively, AP) sites detected in DNA is greater than normal. An AP is a deoxyribose sugar with a missing base, and is formed by the enzymatic removal of a damaged base.

Identifier: FYPO:0007135
Synonyms: increased level of apurinic/apyrimidinic sites in DNA; increased level of DNA AP sites; increased level of DNA apurinic/apyrimidinic sites
Parent terms: is a abnormal phenotype

Genes whose perturbation gives this phenotype (1):
- ung1 (uracil-DNA N-glycosylase Ung1): ung1+ (wild_type, Overexpression, Other) PMID:12810074
